Relations of Homo sapiens ZDHHC12 in MSigDB transcription factor motif sets, through Pathway Commons

ZDHHC12 has its expression controlled by NRF1; PAX4; PITX2; VSX1; ZIC1.